# central nervous system neoplasms; central nervous system tumors; hiv infections; lymphoma, aids-related; [x]human immunodeficiency virus disease

Organism: Homo sapiens
Source: Harmonizome dataset GAD Gene-Disease Associations
Set type: disease
Association: gene-disease associations curated from genetic association studies
Measurement: genetic association by data aggregation from genome-wide association and other genetic association studies

disease cluster belonging to disease group cancer (Genetic Association Database)

Genes (8):
- IL4 (interleukin 4)
- IL4R (interleukin 4 receptor)
- BCL6 (BCL6 transcription repressor)
- IL10 (interleukin 10)
- IL10RA (interleukin 10 receptor subunit alpha)
- IL13 (interleukin 13)
- CCL5 (C-C motif chemokine ligand 5)
- CXCL12 (C-X-C motif chemokine ligand 12)
